Organism: Homo sapiens
Source: Human Phenotype Ontology gene annotations

Genes with this phenotype in their diseases (1):
- HES7 (hes family bHLH transcription factor 7): spondylocostal dysostosis 4, autosomal recessive (OMIM:613686)

Phenotype: Unilateral vertebral artery hypoplasia
Underdevelopment of the vertebral artery on one side.
Identifier: HP:0030323
Parent terms: is a Vertebral artery hypoplasia
